Organism: Danio rerio
Source: Alliance of Genome Resources disease annotations
Evidence codes: IEA electronic annotation

Associated genes (2):
- hoxa13b (homeobox A13b): implicated via orthology, IEA based on HOXA13 (Hsa), Hoxa13 (Mmu)
- hoxa13a (homeobox A13a): implicated via orthology, IEA based on HOXA13 (Hsa), Hoxa13 (Mmu)

Disease: hand-foot-genital syndrome
A syndrome characterized by distal limb defects (short thumbs and first toes, clinodactyly of the fifth fingers, delayed ossification of the wrist and ankle bones), urogenital defects and that has material basis in heterozygous mutation in the HOXA13 gene on chromosome 7p15.
Identifier: DOID:0060739
Synonyms: hand-foot-uterus syndrome; HFG; HFGS; HFG syndrome; HFU; HFU syndrome
Parent terms: is a autosomal dominant disease; is a syndrome; is a Congenital Foot Deformities; is a Urogenital Abnormalities; is a Congenital Hand Deformities; is a Multiple Abnormalities
